GO term: biotin transmembrane transporter activity
Species: Homo sapiens
Database: Gene Ontology annotations
Description: Enables the transfer of biotin from one side of a membrane to the other. Biotin is cis-tetrahydro-2-oxothieno(3,4-d)imidazoline-4-valeric acid; the (+) enantiomer is very widely distributed in cells and serves as a carrier in a number of enzymatic beta-carboxylation reactions.
Identifier: GO:0015225
Parent terms: is a monocarboxylic acid transmembrane transporter activity; is a vitamin transmembrane transporter activity; is a sulfur compound transmembrane transporter activity
Aspect: molecular function
Evidence codes: IDA direct assay; IMP mutant phenotype; ISS sequence or structural similarity

Genes annotated directly (3):
- ABCG2 (ATP binding cassette subfamily G member 2 (JR blood group)): enables, ISS
- SLC27A1 (solute carrier family 27 member 1): enables, IDA (has target start location external side of plasma membrane; has target end location cytoplasmic side of plasma membrane) PMID:28035674; IDA (has target start location cytoplasmic side of plasma membrane; has target end location external side of plasma membrane) PMID:28035674
- SLC5A6 (solute carrier family 5 member 6): enables, IDA PMID:10329687; IDA PMID:15561972; IMP PMID:15561972; IDA PMID:19211916; 10 more
